RNA polymerase I core binding
Danio rerio, Gene Ontology annotations

Binding to a RNA polymerase I core enzyme, a multisubunit eukaryotic nuclear RNA polymerase typically composed of seventeen subunits.

Identifier: GO:0001042
Parent terms: is a RNA polymerase core enzyme binding
Aspect: molecular function
Evidence codes: ISS sequence or structural similarity

Genes annotated directly (1):
- spty2d1 (SPT2 chromatin protein domain containing 1): enables, ISS
